Organism: Canis lupus familiaris
Source: Gene Ontology annotations
Aspect: biological process
Evidence codes: IEA electronic annotation

Genes annotated directly (1):
- KIF14 (kinesin family member 14): involved in, IEA

GO term: cerebellar Purkinje cell layer structural organization
The process that contributes to the act of creating the structural organization of the cerebellar Purkinje cell layer. This process pertains to the physical shaping of a rudimentary structure. The Purkinje cell layer lies just underneath the molecular layer of the cerebellar cortex. It contains the neuronal cell bodies of the Purkinje cells that are arranged side by side in a single layer. Candelabrum interneurons are vertically oriented between the Purkinje cells. Purkinje neurons are inhibitory and provide the output of the cerebellar cortex through axons that project into the white matter. Extensive dendritic trees from the Purkinje cells extend upward in a single plane into the molecular layer where they synapse with parallel fibers of granule cells.
Identifier: GO:0021693
Synonyms: cerebellar Purkinje cell layer structural organisation
Parent terms: is a anatomical structure arrangement; part of cerebellar Purkinje cell layer morphogenesis; part of cerebellar cortex structural organization
